Organism: Homo sapiens
Source: ChEA3 tissue library, all tissues
Content: genes co-expressed with the factor in samples of this tissue

Co-expressed genes (300):
RP13-140E4.1, ZSCAN21, GRIN3A, RNPS1, SLC32A1, TCF23, DUSP5P1, AMIGO1, RNFT2, HMGB1P8, NOP56P2, FAM177A1, ZNF713, LINC02210, OLA1P3, RP11-455G16.1, AP006285.1, AP006285.2, ZBTB8B, NPFFR1, PTPN9, CENPV, PCDHGA8, BCLAF3, RP11-1016B18.1,
CA5A, RP5-961K14.1, PDE6A, CCDC127, ZNF793, INSL6, NXNL2, FBXO27, ANKRA2, RP11-307A17.2, TSSC2, SPRED3, RANBP17, PPIAP23, LHFPL5, CRX, PPP5D1P, ZNF233, LRRC49, SPRYD4, AL645728.1, C12orf76, ABCB9, C2orf92, MPLKIP,
AP4S1, CHAF1B, AC005176.2, TMEM105, AC016753.1, CHRNA7, PAAF1, ZNF385C, MCF2L2, AAMDC, SOX11, USHBP1, RP11-384C12.1, TADA2A, SFXN2, HSD17B7P2, MORN3, ACOXL, RPL21P135, NUGGC, YAF2, CTC-281F24.3, KCNV1, RP11-762H8.2, P2RX5-TAX1BP3,
HTR3B, GEMIN6, FBXO22, SCNM1, HCAR1, RP11-646I6.3, ZNF674, ZBTB8A, PRSS27, BCAS4, SRD5A1, TMEM213, SLC26A8, AC016712.1, FFAR4, ASB3, GAD1, RHNO1, XRCC2, RDH13, TSLIG3C, PATE4, RP11-382A20.3, C11orf98, ZNF461,
RP5-961K14.2, LETM2, METTL2A, AC024060.1, GRM7, WTIP, FAM47E, HAGHL, RILPL1, RP11-111M22.2, RP13-130D24.1, SAG, ANKRD20A3P, CYP46A1, KIAA2012, PNLIPP1, EBF3, COX6B2, ZNF774, TFAP4, AFMID, ATP6AP1L, FXN, HERC2P4, ANKRD54,
CYB5R5, PHIP, CCDC122, AC098828.3, ZNF99, ZNF554, RP5-1000K24.2, FBXO15, ZSCAN2, PIF1, RP11-749H20.3, SLC35E3, AC156455.2, RHBG, HRH4, CNR2, SPP2, C2orf81, TUBGCP4, E2F6, EFCAB5, GRIK2, AC010287.1, GSG1, RP11-134E15.1,
CFAP97D1, COA8, FGF13, TIGD1, GLB1L3, SPATA6L, LRRC8E, GUCA1A, GSTT4, DDX50P1, SHISA8, RAD51C, ADAM32, MORF4L2, DFFA, CTD-2521M24.4, ZNF382, ZNF157, RP11-252A24.2, GDF5-AS1, ZNF70, AC110926.4, CCDC169, TEFM, NT5C3B,
PKD1L2, FOXL2NB, CFAP92, FAM197Y7, INO80C, CRPPA, ZNF483, ZDHHC15, CHRNA3, TMEM52B, RP11-15G8.1, GTF2IP7, RP11-507M3.1, GTF2IRD2, MCM8, AC008072.1, PUS1, BMS1P13, MYL10, BEST2, NOS2P3, NEDD4, METTL8, YWHAQP5, AC079150.2,
GALR1, PSMG4, TSPAN10, OPRD1, PMM2, NCMAP, PLEKHD1, XPNPEP3, TRPV3, FAHD2CP, ZNF714, C1orf167, ZC3H8, PRAG1, SCLY, RP11-708L7.9, RP1-274L7.4, KCNE4, SWSAP1, ZNF471, CRYBB2P1, NOS1, QPCTL, HTN1, SLC25A21,
RNF180, AP002962.1, OLA1P2, IQCF3, ZNF26, MOSMO, DRAXIN, CCDC30, SPC24, GNG4, AL049794.1, ZNF23, RP11-504P24.3, EPPIN, DBF4B, ZNF37A, DET1, FAM227A, RP3-499B10.3, ARMCX7P, RP11-515E23.1, ZNF726, TCTN1, CYP27C1, TRAPPC5,
IZUMO2, IGFL4, TIMM21, WDR62, UBE2Q2P2, RP11-294O2.1, RP11-339B9.1, AL353898.1, SLC27A5, AC111200.2, HRK, TRIM73, TMEM210, AKR1B15, RBM48, SPATS2, ATXN2, RSPRY1, AC005281.1, GTSE1, RP5-1052M9.1, TRPM6, ZNHIT3, ATP8B3, RBM28,
LDHAL6CP, ACER1, ZNF665, HTN3, GAN, KIR3DX1, F2RL3, SANBR, RP11-449H3.3, SLC27A1, GABRG3, IDO2, ZNF286B, IMMP1L, EFCAB11, GLIPR1L2, AC012454.4, RNF212, KB-1980E6.2, DMC1, DNAJC18, PTCHD1, CCDC90B, CEACAM22P, RPAIN

Transcription factor: ZFP64 (ZFP64 zinc finger protein)
